Organism: Gallus gallus
Source: miRDB v6.0
Method: targets predicted by MirTarget, scored from 50 to 100; a score above 80 is most likely real

Predicted targets, score 80 to 90 (50):
MRS2, PACSIN2, SFXN1, TRAF6, MTDH, NDC1, AK3, CDKN1B, PLAU, TASOR, FNDC3A, MKL2, RFC3, SLK, AKAP1, IL18, SAMD9L, RARB, SLC25A19, EMC6, SKP2, CAMSAP2, HGF, CNTNAP4, SLC37A1,
ACSF3, NME5, BMT2, ABRACL, APPL2, HMGCR, NOL8, SPSB1, CUL2, RIC8B, AGGF1, LANCL3, ARL14EP, ARAP2, SREBF1, TBPL1, KRIT1, PRR16, CLCC1, PRKCA, YIPF5, ORC5, GCH1, IDE, RFX7

Predicted targets, score 90 to 100 (10):
TRA2A, CENPQ, SLMAP, PDP1, DDX3X, NDUFS4, TATDN1, GPHN, SNAP91, ATF2

Transcript models since retired from RefSeq, score 80 or more (59):
- XM_015294274
- XM_015293038
- XM_015284661
- XM_015293019
- XM_015293030
- XM_015284642
- XM_015284655
- XM_015275611
- XM_015281735
- XM_015293035
- XM_015284643
- XM_015284658
- XM_015284653
- XM_015287541
- XM_015284639
- XM_015282931
- XM_015293025
- XM_015293020
- XM_015293027
- XM_015284640
- XM_015293026
- XM_015284641
- XM_015290354
- XM_015293039
- XM_015293037
- XM_015284656
- XM_015293023
- XM_015294276
- XM_015293036
- XM_015294275
- XM_015293034
- XM_004935624
- XM_015284659
- XM_015284644
- XM_015284645
- XM_003642990
- XM_015285134
- XM_015281742
- XM_015284660
- XM_015284650
- XM_015282932
- XM_015293033
- XM_015293028
- XM_015284647
- XM_015277331
- XM_015275605
- XM_015284649
- XM_004945071
- XM_015284654
- XM_015288717
- XM_015284651
- XM_015281313
- XM_015293396
- XM_015293032
- XM_015284652
- XM_015281736
- XM_015275608
- XM_015294271
- XM_015286134

microRNA: gga-miR-6694-3p
